Organism: Homo sapiens
Source: Enrichr library Jensen TISSUES
Set type: genes or proteins expressed in a tissue or cell type
Resource: http://tissues.jensenlab.org/

Genes (11):
- C12orf75 (chromosome 12 open reading frame 75)
- C3orf38 (chromosome 3 open reading frame 38)
- FBXW12 (F-box and WD repeat domain containing 12)
- FOXD4L4 (forkhead box D4 like 4)
- GTF2A1 (general transcription factor IIA subunit 1)
- HSA-MIR-30E-3P
- MARK1 (microtubule affinity regulating kinase 1)
- NPIPB7 (nuclear pore complex interacting protein family member B7)
- PRR15L (proline rich 15 like)
- QRICH2 (glutamine rich 2)
- VGLL3 (vestigial like family member 3)

Gene list: Ovarian_surface_epithelium
